NPM1 (nucleophosmin 1)
Homo sapiens, ChIP-Atlas target genes

Method: ChIP-seq peaks within 1 kb of the transcription start site, averaged over public experiments; at most 1,000 genes are listed

Genes ranked by mean peak score (1000):
DENR, CDK12, RBM42, TBL3, SSNA1, ANAPC2, TRIAP1, ERCC6L2, RPS11, PPP4R3B, TRMT61B, NOC4L, DDX51, GPAM, QRICH1, MAP2K2, CWC25, SKA3, MRPL57, OXNAD1, DPH3, TMEM208, FBXL9P, CCDC86, SSU72,
TRMT44, ACOX3, SLC35F5, BTBD10, PABIR1, PPIL4, SLC25A11, RNF167, ZBED11, MRM3, GLOD4, RLF, PHF7, BAP1, ARF3, MARCHF7, PINX1, FBXW7, TMEM209, MRPL55, RNF166, CTU2, PBLD, HNRNPH3, ATXN1L,
ADPGK, CDC5L, NUP153, ZZZ3, WIZ, SLC35E1, DYNLT2, ERMARD, UHRF2, TUBGCP5, RPS6KB2, GTF2H3, EIF2B1, CLPTM1L, NFX1, PRDX1, TIPIN, ZFAND2A, MAGOHB, ADI1, MTHFSD, SRRD, HPS4, ANKFY1, RPL6,
MAPK14, FANCD2, EIF5, IREB2, PUF60, ASXL1, PSMD5, SRSF11, MRPL4, ZC3H3, PTPN11, PTPN4, FAM149B1, ECD, RRM1, TMEM237, PELP1, RRP1, NDC80, METTL4, NUP214, MORF4L1, TAS1R1, NOL9, TMEM18,
LUC7L2, STYXL1, WDR4, DRC4, ACAD9, MAPKAPK5, TFPT, PRPF31, LRRC40, SPHK2, RPL18, SPTLC1, NOLC1, MED9, ZNF614, ATP9B, CMTR1, PWP1, PURB, DHDDS, NCAPG, NAA35, COQ9, CIAPIN1, POMZP3,
STXBP4, COX11, MED20, BYSL, MFN2, LANCL2, RPL10A, PRKRIP1, ZBTB2, AASDH, RANBP6, RPS19, C1D, RMDN3, RCE1, ZNG1E, KPTN, CCDC124, STK32C, COPS8, RCOR3, DNAJA3, CHAF1A, LAMP1, UQCC4,
LRRC27, CTDP1, MATR3, AP2B1, ZNG1C, SECISBP2, DNAJC30, BUD23, RNPS1, SENP5, IPO11, RPS8, NAT10, BANP, NAA38, PEF1, GTPBP10, MIA3, CCDC59, NUP155, NCBP2AS2, NCBP2, RPL12, LRSAM1, RICTOR,
SRSF10, VPS37A, CNOT7, THOC1, ZC3H18, UBR4, TSN, RNF139, RAD18, MRPL2, KLC4, WDR53, FBXO45, FASTKD4, ZNG1F, ORMDL3, SPRYD4, CDK11A, CHMP1B, NOP14, GRK4, ZNF721, PIGG, AKAP11, MAP3K7,
CYB5D1, GAN, MAK16, TMEM71, PHF20L1, PEX10, COQ7, NDUFA10, ADAR, PFAS, TRMT2A, RANBP1, ZDHHC3, EXOSC7, MMS22L, SMIM10L1, PRH1-TAS2R14, EFTUD2, DNAAF19, SLC15A4, PPP2R3B, ECHS1, MAD1L1, ZNF26, GOLGA1,
CCNA2, AKAP1, DUS4L-BCAP29, DUS4L, COG5, EXOSC9, DARS1, CFAP410, ZNF576, IRGQ, SNRPC, C1orf74, CTCF, AOPEP, ZFPL1, CDCA5, BLOC1S5, DUS2, DDX28, COMMD1, CCT4, DNAJB12, CUL3, PXMP2, POLE,
SMG5, ERGIC2, TRMT61A, VPS4B, RBM15B, ATRIP, RPLP2, ABT1, COPB2, CHLSN, SLC35A4, APBB3, VDAC3, ABCF2, DNAJC27, SDE2, HAUS5, CHMP7, CCNT2, PPP4R3A, ATF2, TPT1, PDRG1, NDUFV1, XRCC5,
FAM135A, WFDC3, DNTTIP1, XPC, LSM3, RAD21, TPR, ODR4, SMARCA4, SPACA9, AK8, NDUFB6, SRPRA, RNH1, NDUFS7, WASHC5, NSMCE2, SF3B5, GZF1, POLR2J3, CYP46A1, TSLIG2, ZNF268, SUPV3L1, PSMB2,
ZKSCAN2, TUBGCP6, RCC1, UBQLN1, RRP1B, HSF2BP, MIB2, VCPKMT, MAGOH, HBS1L, DRC8, RBM15, THUMPD1, TRMT5, SLC38A6, WDR73, KLHDC4, RPL27A, GHITM, PURA, SETD3, CCNK, N4BP1, CAND1, PHF12,
TRUB1, NANP, ARHGEF7, XRCC2, WDR43, EIF2S2, CDK11B, POLA1, HERC1, DHX40, IDH3B, PRDM4, NRAS, EIF4A3, TTLL5, ERG28, DNTTIP2, WDHD1, SOCS4, KHDRBS1, ATAD3A, ICE2, NUP42, RBM18, MRRF,
RPS28, NDUFA7, TRAM1, THAP4, ATG4B, ZCCHC14, RANBP2, CENPW, USP42, DCAF1, POLR1F, FAM156B, FAM156A, TBC1D5, SRCAP, LOC730183, CHMP4B, FDXR, ICMT, TTC23, LRRC28, FMC1-LUC7L2, FMC1, NOL11, FBXW9,
ANKRD17, WHR1, DXO, LMBR1, BCL2L2-PABPN1, BCL2L2, ANAPC10, ABCE1, ERLIN2, RPL17-C18orf32, RPL17, PSKH1, RAD23B, NIPA2, RC3H2, NOP9, DHRS1, RNASEH1, ZFP91, CCNT1, SERP1, EIF2A, UBE2D3, ATAD3B, CNP,
ATG7, PRC1, NPHP1, EDF1, RABEP1, NOL10, ATG5, SPTY2D1, FAF1, SDHA, CCDC127, UBAP2L, LTAP1, PISD, USP14, LPXN, NFYC, GRB2, KIF15, KIAA1143, SUGP1, MAU2, SCAMP5, COX18, WDR75,
RAD52, SLC71A2, NAA40, TMEM203, NDOR1, NXF1, MTCH2, SKIC2, NELFE, TRIM37, BDP1, WDR74, VIRMA, SPRTN, EXOC8, ZNG1B, ZNF426, SLC25A16, RPS6, SAP30BP, RECQL5, HEMK2, JOSD2, MMUT, CENPQ,
CWF19L1, SUGP2, SNX5, MGME1, ARMC6, MRPS17, SEC22C, NKTR, SF1, SH2B1, SNAPC5, SMC4, RTF2, MAN1B1, ERCC5, VAMP3, POP7, OSBPL8, PDE7A, LAMTOR5, PPP1CB, SGTA, SLC71A3P, TAOK1, RANBP3,
NAF1, RPL9, LIAS, MBTPS1, SEPTIN7, CENPBD1P, TIMM13, PSME3, RPL23, TUFM, RFC5, RAB35, OARD1, NFYA, PPAN-P2RY11, PPAN, MECR, TMEM183A, TRAP1, NCAPH2, LMF2, RMI1, HNRNPK, TTI1, RPRD1B,
NCOA4, LDAH, CLN5, XAB2, ZNF384, RGL1, ARPC5, MAP10, RBM22, ING4, SYNGR4, SAFB2, SAFB, QTRT2, CCDC191, PAGR1, ZNF414, ENTPD5, BBOF1, ZGRF1, LARP7, ZNG1A, TRAK2, STRADB, DDHD2,
CEP350, IPPK, ETFA, ZNF133, SCAF11, PRMT2, KLC1, PKN2, RPL8, SEC14L1, USP20, C9orf78, LOC100287896, LIPT2, SCNM1, LYSMD1, PPP2CA, TOMM6, TUBD1, RPS6KB1, TENT4A, FBXW2, SLC39A7, RXRB, MRPL24,
APTX, ABCF3, UBE4A, FAU, RECQL4, LRRC14, UCHL5, RO60, WDR27, C6orf120, UBA52, HDAC6, GMCL1, UQCRFS1, GPBP1, XRN1, ING5, PRMT3, DCTN2, ZNF140, CCT5, ATPSCKMT, HINT3, CSDE1, RNF141,
HNRNPH1, OTUD6B, CAAP1, NUFIP1, GPALPP1, TOR1AIP1, ANKRD26, USP8, PGBD4, EMC7, PITHD1, UBE2Q1, THAP1, ADAT1, PHF5A, ACO2, KIN, ATP5F1C, TXNL1, PPIG, SMPD4, MZT2B, GUK1, CACTIN, PRRT1,
PPT2, PPWD1, CENPK, CCDC77, TFB2M, CNST, FADD, CCNC, SZRD1, TMEM250, GPSM3, SMG7, EPRS1, EFHC1, TTC32, BRMS1, SNRNP70, PPP2R2D, TBC1D22A, SIRT5, TOLLIP, PPP6R1, NUP133, KDM5A, ICE1,
SIPA1L1, TMEM181, PHB2, THAP12, GVQW3, EIF4B, SEC16A, C9orf163, STK16, GLB1L, RBM17, E4F1, DIDO1, KLHL12, DBR1, C10orf88, HSBP1, SEC62, SMIM14, GTF3C4, DDX31, ELP5, CTDNEP1, GPR137, PLAA,
IFT74, RPS15, DDX19A, KIFAP3, CACYBP, CRB1, XPO7, HNRNPD, HSPA8, ISCU, GSPT1, PUM2, KEAP1, ZNF830, CCT6B, HNRNPA3, ACTN4, RELCH, PIGN, NPTN, MPC2, DCAF6, RNMT, MIMS1, CFAP263,
TSSC4, WRNIP1, S100A13, CHTOP, AURKAIP1, POLR3F, DZANK1, RAD23A, TARS1, ZNF805, RFT1, MICOS10-NBL1, MICOS10, PAXBP1, TMX1, SHPRH, RAB1A, RPS2, HSPA4, BLTP1, C8orf33, IQCC, PIGU, IKZF5, ACADSB,
UNK, STRIP1, PITPNB, OTULIN, ESCO1, RNF19A, SLC25A32, LRRC8A, KYAT1, DCAF13, ZNF367, AP5S1, CCNJ, HPS5, GTF2H1, MSL2, TMCO1, ZZEF1, CYB5D2, UTP15, ANKRA2, RPL24, HDLBP, ARF4, MDM4,
SIVA1, MRPS7, GGA3, CCNH, CDC20, HMGB1, SMARCC1, GTF2A1, ASH2L, SPDL1, MTRNR2L8, RAB33B, MTG1, RAPGEF6, SLC35B4, DCAF8, CDADC1, WRN, PURG, POLR2J, OSMR, FUNDC2, GUF1, TBP, PSMB1,
LONP1, CATSPERD, TMED4, TAB3, MED6, LSM14A, MED1, NSUN3, DHFR2, LOC100289561, PPP1R12A, ZFC3H1, THAP2, TMEM147, SEPTIN2, DDX49, COPE, CANT1, ASXL2, GID8, CCAR1, WASL, LTV1, BOD1, GNAS,
USP47, C5orf24, INTS13, FGFR1OP2, NELFCD, SNF8, EHMT1, CSNK1A1, ZNF181, RPUSD2, POT1, SETDB1, TMEM65, DHX33, AUH, ADSS2, POLA2, USPL1, FEM1A, PPP1R11, PAK1IP1, C6orf52, PLSCR1, SENP3, TPP2,
AP1G1, TMX3, CCDC102B, RTL10, GNB1L, SMAD4, VMP1, SLC9B1, PTRH2, RPS3A, EPC1, NDEL1, KAZALD1, ASNSD1, ASDURF, MRPS18C, HELQ, TMEM175, GAK, ARF6, TBCCD1, BRIX1, UBAP2, SUPT5H, CFAP70,
PUM3, MBIP, RFC1, ZFAND6, ZNF263, USP32, XPO4, SRSF1, ZNF653, ZNF12, KMT2B, TAF11, ZBTB35, RNF149, KDM8, MINK1, PSTK, SF3B2, B3GALNT2, MED27, LAMTOR3, CIPC, ANAPC11, ALYREF, WDR77,
MBD2, ATP5PB, RPL5, ZMPSTE24, MZT2A, LRRC57, HAUS2, CCT8, APH1A, DENND4B, PCMTD1, BIRC6, BRAF, LRRC37A3, DAZAP1, SDHAF2, CPSF7, STAG1, ATF7-NPFF, ATF7, TADA3, ARPC4-TTLL3, ARPC4, RPS7, GTF3C2,
TADA1, SRRT, ZNF84, STX18, ADAM10, EIF2S1, ATP6V1D, SKP2, LMBRD2, ILF3, USP16, RSRP1, AMZ2, INTS9, HMBOX1, ZC3H13, METTL25B, METTL1, ISG20L2, EEF1AKMT3, BET1, TARDBP, SSBP1, DAP, SLX4,
TIMM44, PPME1, C2CD3, SLC25A4, IPO9, CAMLG, CD2AP, RABL3, GTF2E1, TTC3, PIGP, EIF1AD, BANF1, TDP2, ACOT13, SKIC8, MRPL45, FAM76B, CEP57, YTHDF2, NRDC, ZNF692, OGDH, LOC102724594, U2AF1,
COASY, THEM4, MRPL54, GLCE, GDI2, FDXACB1, CFAP68, AMACR, SRSF2, MFSD11, TRAPPC2, OFD1, SAYSD1, HSP90AA1, NARS1, ZCCHC3, PRKAA1, ABI1, SMARCD2, SENP7, RPL7A, MED22, TRA2B, TRIP11, BRD10,
TSLIG3A, MRPL44, EXOSC4, PTPN2, INTS10, WDR18, CAPZA2, NUCKS1, UBN2, USP36, UPF2, PHF23, TAF9, RAD17, AK6, ZBTB14, CXXC1, SLTM, AHCTF1, PCBP1, COA6, SRSF5, DNAJB11, ACYP2, ETF1,
MAP1LC3B, FBXO31, ZNF706, CYC1, ZNRD2, METTL23, JMJD6, THAP7, SESN1, ADNP, ELP1, ABITRAM, SNRPE, FAM193A, ZFP1, TP53BP2, GORASP2, PPP1R15B, CYRIB, AFTPH, GTF2I, OAZ3, MRPL9, CHD1L, TMEM127
